mismatch repair (GO:0006298)
Caenorhabditis elegans, WormEnrichr library GO Biological Process 2018

Set type: genes annotated to a Gene Ontology biological process

Genes (10):
xpc-1, exo-1, pcn-1, him-14, msh-2, msh-5, pms-2, msh-6, rnh-2, mlh-1
